Organism: Dictyostelium discoideum
Source: Gene Ontology annotations
Aspect: biological process
Evidence codes: ISS sequence or structural similarity

Genes annotated directly (2):
- spt16 (FACT complex subunit SPT16): acts upstream of or within, ISS
- ssrp1 (FACT complex subunit SSRP1): acts upstream of or within, ISS

Further genes annotated to more specific terms (3):
- DDB_G0268158 (PHD zinc finger-containing protein)
- DDB_G0282711 (PHD zinc finger-containing protein)
- eriA (RNA exonuclease)

GO term: regulation of chromatin organization
Any process that modulates the frequency, rate or extent of chromatin organization.
Identifier: GO:1902275
Synonyms: regulation of chromatin organisation; regulation of establishment or maintenance of chromatin architecture
Parent terms: is a regulation of cellular component organization
Regulates: regulates chromatin organization
Child terms with annotated genes: regulation of heterochromatin organization (3); negative regulation of chromatin organization (2)
